# PD135765

Organism: Homo sapiens
Source: Probes & Drugs

Targets (4):
- F2 (coagulation factor II, thrombin): biochemical pActivity 5.31
- PLAU (plasminogen activator, urokinase): covalent; biochemical pActivity 8.59
- PLAT (plasminogen activator, tissue type): biochemical pActivity 5.51
- PLG (plasminogen): biochemical pActivity 5.72
